SP2 (Sp2 transcription factor)
Homo sapiens, ChEA3 tissue library, upper GI

Content: genes co-expressed with the factor in samples of this tissue

Co-expressed genes (300):
RPL30P12, EEF1B2P7, RPL30P4, RP3-399J4.2, UBA52P8, RP11-756P10.3, AC093106.4, RP11-256K7.1, AL132640.1, RPS27P27, RP11-511H9.3, RP4-581O6.1, MTND2P8, PHF24, FBXL9P, AC136612.1, IGFN1, RP5-890O15.3, CTD-2287O16.1, HACD1, AC010646.3, RPL23AP19, PRL, FDPSP8, RPL7P50,
OR7E29P, MTND6P22, RP11-393I2.2, CTC-454I21.3, MCM5, AC093698.1, CENPO, RP1-199J3.5, RAB38, OR7E46P, KCNK15, NANP, AC005480.1, EDEM2, CCNJ, BACE1, RP11-545E8.1, AC073551.1, TIPIN, FAM197Y9, RP11-613M10.8, HMG20B, ZNF728, RAC2, DMBX1,
GID4, CYB561D2, ZNF816-ZNF321P, SPATS2, DTL, RECQL4, WDCP, ATAD3A, BRAFP1, SNURF, SNX6, MUTYH, RP11-151H2.3, DDHD2, XKR7, RPL34P31, WDR5, TMEM69, AC079250.1, UBE2J2, ZNF831, ZFYVE28, CTC-398G3.2, DUSP10, PREB,
RPSAP54, PRH1-PRR4, RP11-529H20.3, EXO1, PSTPIP2, RP11-302F12.1, NOC4L, BRMS1L, RP11-731J8.1, KIF28P, ZNF213, RP11-529A4.7, DDX23, PAK4, RPL11P5, HOXB8, FASTK, GFRAL, FYTTD1, CTC-425K20.1, VASH2, RPL10AP6, EFTUD2, RPL21P1, GPR3,
PRDM14, ZNG1F, FOXL1, KDM5C, FKTN, CCT4, FAM209B, ZNF577, SHMT1, DCAF4L2, PUF60, EMILIN1, RBM27, SLC25A42, SOCS1, ALPL, SNX31, OXA1L, TMEM60, SNRPA, FOXD4L5, CSNK2A2, RSPO3, NKPD1, ANKRD20A19P,
GRPEL1, ADORA2B, WEE1, MAFK, NUDT15, PRPF4, MRPS31P4, HPS5, SP6, HOXC6, ANKMY2, BMP1, FZD10, STMN3, ADGRL4, TICAM2, GALNT5, IFI16, CDK2, TNNI3K, HESX1, ATP6V0C, RPL6P7, RPS4XP2, WNT11,
EPSTI1, RP11-58A11.2, RP11-310N16.1, UBALD1, KEAP1, SF3B4, NEMP1, GNE, AC009362.2, FAM149B1, PDZD9, LARGE2, OCIAD1, GLO1, CCDC8, FRG1, RP6-159A1.2, RP11-151F5.2, LRP3, PKNOX2, C1orf174, RP11-364B14.3, GAPDHP64, EBAG9, BRIP1,
RPS18P6, OR8B7P, UBE2Z, ANKRD26P3, RTF1, ATPSCKMT, PPP2R2A, RP11-366L18.1, BBS10, PPP2R5D, CLSPN, RLF, ZDHHC7, ZNF813, UGT1A10, RPS6P16, PA2G4, DNM1P46, CC2D1B, FGFBP3, RPL17P41, CHTF18, RAB7A, PRKCE, HS3ST5,
CADM4, IRAK4, DENND1B, PIGV, TOM1, MTMR1, RPS17, CDC42EP4, DMC1, EEFSEC, KCNA3, ZNF503, DHX34, ZNF627, GAPDHP40, SUPT20HL1, SCML2, HEXB, ODAPH, MON1A, CBX1, LRFN4, STX16, CCBE1, RP6-218J18.2,
PLEKHG4, ADGRB2, CATSPERQ, AP2A1, FANCE, TMEM150C, MFF, RPL21P120, LAMP1, SLC25A5, GRIK5, EOLA2, FBXL15, EXOSC10, CTC-360G5.8, TTLL7, PNMA5, DHX9, STK35, NUBPL, PAQR6, CRTC2, CRBN, RP11-427P5.2, ZBTB17,
GAD1, RHBDD3, MTND5P27, RP11-249L21.4, INIP, PIAS3, CHST14, SCO2, UNC119, FAM9C, RAB8B, DTD2, SLC35D4, AMY2A, FLVCR2, GPR141, SNX18P8, CD86, RCAN2, TIMELESS, PDSS1, RP11-809N8.5, MTATP8P2, DDX53, RP5-1198O20.5,
LY6G6D, RPL13AP3, PTH, B4GALNT4, RP11-520B13.8, CDAN1, NCLN, FES, GHR, OPN3, STN1, RP11-133K1.1, PLAA, SETD1A, HIRA, SLC7A6, ACTL6B, PIP4K2C, UTP14A, CH507-9B2.5, TRIML2, RP11-766F14.2, RBM15, SLC30A2, USP45
